ficolin-1-rich granule membrane (GO:0101003)
Homo sapiens, miEAA, GO Annotations indirect mature

microRNAs (810):
hsa-let-7a-5p, hsa-let-7b-5p, hsa-let-7c-3p, hsa-let-7c-5p, hsa-let-7d-5p, hsa-let-7e-5p, hsa-let-7f-5p, hsa-let-7g-5p, hsa-let-7i-5p, hsa-miR-1-3p, hsa-miR-101-3p, hsa-miR-101-5p, hsa-miR-103a-2-5p, hsa-miR-103a-3p, hsa-miR-106a-5p, hsa-miR-106b-5p, hsa-miR-107, hsa-miR-10a-5p, hsa-miR-10b-3p, hsa-miR-10b-5p, hsa-miR-1178-5p, hsa-miR-1179, hsa-miR-1180-3p, hsa-miR-1183, hsa-miR-1199-3p,
hsa-miR-1199-5p, hsa-miR-1200, hsa-miR-1203, hsa-miR-1207-5p, hsa-miR-122-3p, hsa-miR-122-5p, hsa-miR-1224-3p, hsa-miR-1225-3p, hsa-miR-1226-3p, hsa-miR-1227-3p, hsa-miR-1227-5p, hsa-miR-1228-3p, hsa-miR-1228-5p, hsa-miR-1233-5p, hsa-miR-1236-3p, hsa-miR-1237-3p, hsa-miR-1238-3p, hsa-miR-1238-5p, hsa-miR-124-3p, hsa-miR-1245a, hsa-miR-1247-3p, hsa-miR-1248, hsa-miR-1249-5p, hsa-miR-1251-5p, hsa-miR-1252-3p,
hsa-miR-1252-5p, hsa-miR-1255a, hsa-miR-1255b-5p, hsa-miR-1258, hsa-miR-125a-3p, hsa-miR-125b-2-3p, hsa-miR-1260a, hsa-miR-1260b, hsa-miR-1262, hsa-miR-127-5p, hsa-miR-1272, hsa-miR-1273h-5p, hsa-miR-1276, hsa-miR-1277-5p, hsa-miR-128-1-5p, hsa-miR-128-2-5p, hsa-miR-128-3p, hsa-miR-1281, hsa-miR-1287-3p, hsa-miR-1292-5p, hsa-miR-1293, hsa-miR-1295b-5p, hsa-miR-1296-5p, hsa-miR-1297, hsa-miR-1298-5p,
hsa-miR-1304-3p, hsa-miR-1306-5p, hsa-miR-130a-3p, hsa-miR-130b-3p, hsa-miR-130b-5p, hsa-miR-132-3p, hsa-miR-133a-5p, hsa-miR-133b, hsa-miR-1343-5p, hsa-miR-136-5p, hsa-miR-138-1-3p, hsa-miR-140-3p, hsa-miR-140-5p, hsa-miR-141-5p, hsa-miR-142-3p, hsa-miR-142-5p, hsa-miR-144-3p, hsa-miR-145-3p, hsa-miR-1468-3p, hsa-miR-146a-3p, hsa-miR-146a-5p, hsa-miR-146b-5p, hsa-miR-148a-3p, hsa-miR-148b-3p, hsa-miR-149-3p,
hsa-miR-155-5p, hsa-miR-15a-5p, hsa-miR-15b-5p, hsa-miR-16-1-3p, hsa-miR-16-5p, hsa-miR-17-5p, hsa-miR-181b-3p, hsa-miR-182-5p, hsa-miR-1827, hsa-miR-183-3p, hsa-miR-183-5p, hsa-miR-185-5p, hsa-miR-186-5p, hsa-miR-188-3p, hsa-miR-18a-5p, hsa-miR-1908-3p, hsa-miR-1908-5p, hsa-miR-1909-3p, hsa-miR-190a-3p, hsa-miR-1910-3p, hsa-miR-1912-3p, hsa-miR-1915-3p, hsa-miR-192-3p, hsa-miR-192-5p, hsa-miR-194-5p,
hsa-miR-195-5p, hsa-miR-196a-3p, hsa-miR-197-3p, hsa-miR-1972, hsa-miR-1976, hsa-miR-19a-3p, hsa-miR-19a-5p, hsa-miR-19b-1-5p, hsa-miR-19b-2-5p, hsa-miR-19b-3p, hsa-miR-200b-3p, hsa-miR-200b-5p, hsa-miR-200c-3p, hsa-miR-202-3p, hsa-miR-202-5p, hsa-miR-203b-5p, hsa-miR-204-3p, hsa-miR-205-5p, hsa-miR-2054, hsa-miR-20a-5p, hsa-miR-20b-3p, hsa-miR-20b-5p, hsa-miR-21-5p, hsa-miR-2110, hsa-miR-2114-5p,
hsa-miR-2115-3p, hsa-miR-2116-3p, hsa-miR-2116-5p, hsa-miR-2117, hsa-miR-215-5p, hsa-miR-218-5p, hsa-miR-22-5p, hsa-miR-221-3p, hsa-miR-224-5p, hsa-miR-2276-3p, hsa-miR-2277-3p, hsa-miR-2278, hsa-miR-2355-3p, hsa-miR-2355-5p, hsa-miR-23a-3p, hsa-miR-23a-5p, hsa-miR-23b-3p, hsa-miR-24-3p, hsa-miR-2467-3p, hsa-miR-2467-5p, hsa-miR-25-5p, hsa-miR-26a-5p, hsa-miR-26b-3p, hsa-miR-26b-5p, hsa-miR-27a-3p,
hsa-miR-27b-3p, hsa-miR-2909, hsa-miR-296-3p, hsa-miR-296-5p, hsa-miR-297, hsa-miR-298, hsa-miR-29a-3p, hsa-miR-29a-5p, hsa-miR-29b-2-5p, hsa-miR-300, hsa-miR-301a-3p, hsa-miR-301a-5p, hsa-miR-301b-3p, hsa-miR-301b-5p, hsa-miR-302c-5p, hsa-miR-3065-5p, hsa-miR-3074-5p, hsa-miR-30a-5p, hsa-miR-30b-3p, hsa-miR-30b-5p, hsa-miR-30c-5p, hsa-miR-30d-5p, hsa-miR-30e-5p, hsa-miR-31-3p, hsa-miR-31-5p,
hsa-miR-3117-5p, hsa-miR-3119, hsa-miR-3120-5p, hsa-miR-3121-5p, hsa-miR-3124-3p, hsa-miR-3130-5p, hsa-miR-3136-3p, hsa-miR-3140-5p, hsa-miR-3143, hsa-miR-3144-3p, hsa-miR-3148, hsa-miR-3150a-3p, hsa-miR-3152-3p, hsa-miR-3156-3p, hsa-miR-3158-3p, hsa-miR-3160-3p, hsa-miR-3165, hsa-miR-3173-3p, hsa-miR-3175, hsa-miR-3183, hsa-miR-3184-5p, hsa-miR-3187-3p, hsa-miR-3190-3p, hsa-miR-3191-5p, hsa-miR-3192-3p,
hsa-miR-3192-5p, hsa-miR-32-3p, hsa-miR-32-5p, hsa-miR-3200-3p, hsa-miR-3200-5p, hsa-miR-3202, hsa-miR-320a-3p, hsa-miR-320c, hsa-miR-323a-5p, hsa-miR-326, hsa-miR-328-3p, hsa-miR-329-3p, hsa-miR-330-5p, hsa-miR-331-3p, hsa-miR-331-5p, hsa-miR-335-3p, hsa-miR-335-5p, hsa-miR-337-3p, hsa-miR-339-5p, hsa-miR-340-5p, hsa-miR-342-3p, hsa-miR-34a-5p, hsa-miR-34b-3p, hsa-miR-3529-3p, hsa-miR-3606-3p,
hsa-miR-3609, hsa-miR-361-3p, hsa-miR-361-5p, hsa-miR-3612, hsa-miR-3613-3p, hsa-miR-3614-5p, hsa-miR-3616-5p, hsa-miR-362-3p, hsa-miR-3622b-5p, hsa-miR-363-5p, hsa-miR-3646, hsa-miR-3657, hsa-miR-3658, hsa-miR-365a-3p, hsa-miR-365b-3p, hsa-miR-3662, hsa-miR-3665, hsa-miR-3666, hsa-miR-3674, hsa-miR-3677-5p, hsa-miR-3678-3p, hsa-miR-3685, hsa-miR-3686, hsa-miR-3689a-3p, hsa-miR-3689b-3p,
hsa-miR-3689c, hsa-miR-3689d, hsa-miR-369-3p, hsa-miR-3692-3p, hsa-miR-370-3p, hsa-miR-371a-5p, hsa-miR-371b-5p, hsa-miR-372-5p, hsa-miR-373-5p, hsa-miR-374a-3p, hsa-miR-374a-5p, hsa-miR-374b-5p, hsa-miR-374c-5p, hsa-miR-375-3p, hsa-miR-377-3p, hsa-miR-377-5p, hsa-miR-378a-3p, hsa-miR-378a-5p, hsa-miR-378j, hsa-miR-381-3p, hsa-miR-382-3p, hsa-miR-383-3p, hsa-miR-384, hsa-miR-3907, hsa-miR-3914,
hsa-miR-3920, hsa-miR-3921, hsa-miR-3927-3p, hsa-miR-3927-5p, hsa-miR-3928-5p, hsa-miR-3929, hsa-miR-3934-5p, hsa-miR-3936, hsa-miR-3938, hsa-miR-3939, hsa-miR-3941, hsa-miR-3943, hsa-miR-3944-5p, hsa-miR-3973, hsa-miR-410-3p, hsa-miR-421, hsa-miR-423-3p, hsa-miR-423-5p, hsa-miR-424-3p, hsa-miR-424-5p, hsa-miR-425-3p, hsa-miR-425-5p, hsa-miR-4251, hsa-miR-4259, hsa-miR-4260,
hsa-miR-4263, hsa-miR-4264, hsa-miR-4266, hsa-miR-4273, hsa-miR-4278, hsa-miR-4279, hsa-miR-4284, hsa-miR-4286, hsa-miR-4289, hsa-miR-4290, hsa-miR-4292, hsa-miR-4293, hsa-miR-4295, hsa-miR-4300, hsa-miR-4302, hsa-miR-4303, hsa-miR-4308, hsa-miR-4310, hsa-miR-4311, hsa-miR-4323, hsa-miR-4324, hsa-miR-4327, hsa-miR-4328, hsa-miR-4329, hsa-miR-4427,
hsa-miR-4428, hsa-miR-4433b-5p, hsa-miR-4435, hsa-miR-4438, hsa-miR-4445-5p, hsa-miR-4446-3p, hsa-miR-4446-5p, hsa-miR-4456, hsa-miR-4457, hsa-miR-4458, hsa-miR-4460, hsa-miR-4465, hsa-miR-4468, hsa-miR-4471, hsa-miR-4474-5p, hsa-miR-4477a, hsa-miR-4478, hsa-miR-4481, hsa-miR-4482-5p, hsa-miR-4483, hsa-miR-4487, hsa-miR-4489, hsa-miR-4495, hsa-miR-4496, hsa-miR-4500,
hsa-miR-4501, hsa-miR-4502, hsa-miR-4505, hsa-miR-4509, hsa-miR-450a-2-3p, hsa-miR-4510, hsa-miR-4517, hsa-miR-4519, hsa-miR-451b, hsa-miR-4520-2-3p, hsa-miR-4520-3p, hsa-miR-4524a-5p, hsa-miR-4524b-3p, hsa-miR-4524b-5p, hsa-miR-4529-5p, hsa-miR-4533, hsa-miR-4536-5p, hsa-miR-4537, hsa-miR-454-3p, hsa-miR-455-3p, hsa-miR-4638-5p, hsa-miR-4640-3p, hsa-miR-4640-5p, hsa-miR-4641, hsa-miR-4643,
hsa-miR-4645-3p, hsa-miR-4646-3p, hsa-miR-4646-5p, hsa-miR-4650-3p, hsa-miR-4650-5p, hsa-miR-4653-5p, hsa-miR-4654, hsa-miR-4656, hsa-miR-4669, hsa-miR-4675, hsa-miR-4677-5p, hsa-miR-4687-3p, hsa-miR-4690-3p, hsa-miR-4690-5p, hsa-miR-4695-5p, hsa-miR-4698, hsa-miR-4701-3p, hsa-miR-4701-5p, hsa-miR-4706, hsa-miR-4716-3p, hsa-miR-4716-5p, hsa-miR-4719, hsa-miR-4720-3p, hsa-miR-4721, hsa-miR-4722-3p,
hsa-miR-4722-5p, hsa-miR-4723-3p, hsa-miR-4723-5p, hsa-miR-4725-5p, hsa-miR-4726-3p, hsa-miR-4726-5p, hsa-miR-4728-5p, hsa-miR-4731-5p, hsa-miR-4735-5p, hsa-miR-4736, hsa-miR-4741, hsa-miR-4744, hsa-miR-4745-5p, hsa-miR-4749-3p, hsa-miR-4749-5p, hsa-miR-4750-5p, hsa-miR-4752, hsa-miR-4753-3p, hsa-miR-4753-5p, hsa-miR-4755-3p, hsa-miR-4755-5p, hsa-miR-4757-5p, hsa-miR-4758-5p, hsa-miR-4760-3p, hsa-miR-4760-5p,
hsa-miR-4762-3p, hsa-miR-4763-3p, hsa-miR-4768-5p, hsa-miR-4769-5p, hsa-miR-4772-3p, hsa-miR-4773, hsa-miR-4776-3p, hsa-miR-4778-3p, hsa-miR-4779, hsa-miR-4781-3p, hsa-miR-4786-5p, hsa-miR-4789-3p, hsa-miR-4789-5p, hsa-miR-4795-5p, hsa-miR-4797-3p, hsa-miR-4799-5p, hsa-miR-4804-3p, hsa-miR-483-3p, hsa-miR-483-5p, hsa-miR-484, hsa-miR-485-5p, hsa-miR-486-5p, hsa-miR-490-3p, hsa-miR-490-5p, hsa-miR-495-3p,
hsa-miR-495-5p, hsa-miR-497-3p, hsa-miR-497-5p, hsa-miR-498-5p, hsa-miR-4999-5p, hsa-miR-499a-3p, hsa-miR-499b-3p, hsa-miR-5002-3p, hsa-miR-5002-5p, hsa-miR-5006-3p, hsa-miR-5007-5p, hsa-miR-500a-5p, hsa-miR-5011-5p, hsa-miR-502-5p, hsa-miR-503-5p, hsa-miR-504-3p, hsa-miR-504-5p, hsa-miR-5088-3p, hsa-miR-5088-5p, hsa-miR-5089-5p, hsa-miR-513a-3p, hsa-miR-513b-5p, hsa-miR-513c-3p, hsa-miR-514a-5p, hsa-miR-515-5p,
hsa-miR-516a-5p, hsa-miR-5186, hsa-miR-5187-5p, hsa-miR-5189-3p, hsa-miR-5197-3p, hsa-miR-519a-3p, hsa-miR-519b-3p, hsa-miR-519c-3p, hsa-miR-519d-3p, hsa-miR-519e-5p, hsa-miR-520d-5p, hsa-miR-520g-3p, hsa-miR-520h, hsa-miR-524-5p, hsa-miR-526b-3p, hsa-miR-532-5p, hsa-miR-539-5p, hsa-miR-541-3p, hsa-miR-542-3p, hsa-miR-543, hsa-miR-544a, hsa-miR-544b, hsa-miR-545-3p, hsa-miR-548ac, hsa-miR-548ae-3p,
hsa-miR-548ah-3p, hsa-miR-548ah-5p, hsa-miR-548aj-3p, hsa-miR-548aj-5p, hsa-miR-548am-3p, hsa-miR-548aq-3p, hsa-miR-548aw, hsa-miR-548az-5p, hsa-miR-548bb-3p, hsa-miR-548c-3p, hsa-miR-548d-3p, hsa-miR-548f-5p, hsa-miR-548g-5p, hsa-miR-548h-3p, hsa-miR-548j-3p, hsa-miR-548m, hsa-miR-548p, hsa-miR-548s, hsa-miR-548t-5p, hsa-miR-548x-3p, hsa-miR-548x-5p, hsa-miR-548z, hsa-miR-552-5p, hsa-miR-555, hsa-miR-5571-3p,
hsa-miR-5572, hsa-miR-558, hsa-miR-5580-3p, hsa-miR-5583-3p, hsa-miR-5587-5p, hsa-miR-5588-3p, hsa-miR-5589-3p, hsa-miR-5590-3p, hsa-miR-5591-5p, hsa-miR-562, hsa-miR-567, hsa-miR-5680, hsa-miR-5684, hsa-miR-5685, hsa-miR-5688, hsa-miR-5690, hsa-miR-5692b, hsa-miR-5692c, hsa-miR-5693, hsa-miR-5695, hsa-miR-5697, hsa-miR-5698, hsa-miR-570-3p, hsa-miR-5700, hsa-miR-5702,
hsa-miR-573, hsa-miR-574-3p, hsa-miR-574-5p, hsa-miR-576-5p, hsa-miR-577, hsa-miR-5787, hsa-miR-582-5p, hsa-miR-583, hsa-miR-586, hsa-miR-588, hsa-miR-589-5p, hsa-miR-590-3p, hsa-miR-592, hsa-miR-593-3p, hsa-miR-593-5p, hsa-miR-597-5p, hsa-miR-603, hsa-miR-605-3p, hsa-miR-606, hsa-miR-607, hsa-miR-6077, hsa-miR-6079, hsa-miR-6086, hsa-miR-6124, hsa-miR-6127,
hsa-miR-6129, hsa-miR-6130, hsa-miR-6132, hsa-miR-6133, hsa-miR-615-3p, hsa-miR-616-5p, hsa-miR-619-3p, hsa-miR-624-3p, hsa-miR-627-3p, hsa-miR-637, hsa-miR-640, hsa-miR-644a, hsa-miR-646, hsa-miR-6499-3p, hsa-miR-6499-5p, hsa-miR-650, hsa-miR-6500-3p, hsa-miR-6504-3p, hsa-miR-6508-3p, hsa-miR-6509-5p, hsa-miR-651-3p, hsa-miR-6511a-5p, hsa-miR-6511b-5p, hsa-miR-6513-3p, hsa-miR-6514-5p,
hsa-miR-6515-3p, hsa-miR-6516-3p, hsa-miR-6516-5p, hsa-miR-652-3p, hsa-miR-654-5p, hsa-miR-655-3p, hsa-miR-656-3p, hsa-miR-658, hsa-miR-659-3p, hsa-miR-663a, hsa-miR-664a-3p, hsa-miR-664b-5p, hsa-miR-665, hsa-miR-670-3p, hsa-miR-6715b-3p, hsa-miR-6717-5p, hsa-miR-6718-5p, hsa-miR-6720-3p, hsa-miR-6722-3p, hsa-miR-6726-5p, hsa-miR-6727-3p, hsa-miR-6728-5p, hsa-miR-6731-3p, hsa-miR-6732-5p, hsa-miR-6733-3p,
hsa-miR-6736-3p, hsa-miR-6736-5p, hsa-miR-6739-3p, hsa-miR-6740-5p, hsa-miR-6741-5p, hsa-miR-6744-3p, hsa-miR-6745, hsa-miR-6746-3p, hsa-miR-6747-3p, hsa-miR-6751-3p, hsa-miR-6751-5p, hsa-miR-6752-5p, hsa-miR-6755-3p, hsa-miR-6756-5p, hsa-miR-676-5p, hsa-miR-6760-5p, hsa-miR-6761-5p, hsa-miR-6762-5p, hsa-miR-6763-5p, hsa-miR-6764-5p, hsa-miR-6766-5p, hsa-miR-6768-3p, hsa-miR-6769a-3p, hsa-miR-6769a-5p, hsa-miR-6769b-3p,
hsa-miR-6769b-5p, hsa-miR-6776-3p, hsa-miR-6777-3p, hsa-miR-6777-5p, hsa-miR-6778-3p, hsa-miR-6778-5p, hsa-miR-6779-3p, hsa-miR-6779-5p, hsa-miR-6780a-3p, hsa-miR-6780a-5p, hsa-miR-6781-5p, hsa-miR-6783-5p, hsa-miR-6785-5p, hsa-miR-6787-5p, hsa-miR-6788-3p, hsa-miR-6790-3p, hsa-miR-6791-5p, hsa-miR-6792-5p, hsa-miR-6794-5p, hsa-miR-6795-5p, hsa-miR-6797-5p, hsa-miR-6798-5p, hsa-miR-6799-5p, hsa-miR-6800-3p, hsa-miR-6803-5p,
hsa-miR-6804-5p, hsa-miR-6805-5p, hsa-miR-6806-3p, hsa-miR-6806-5p, hsa-miR-6809-3p, hsa-miR-6810-5p, hsa-miR-6811-5p, hsa-miR-6813-3p, hsa-miR-6816-3p, hsa-miR-6817-3p, hsa-miR-6818-3p, hsa-miR-6818-5p, hsa-miR-6821-3p, hsa-miR-6821-5p, hsa-miR-6823-5p, hsa-miR-6825-5p, hsa-miR-6831-5p, hsa-miR-6832-3p, hsa-miR-6833-3p, hsa-miR-6833-5p, hsa-miR-6834-3p, hsa-miR-6835-5p, hsa-miR-6836-5p, hsa-miR-6838-5p, hsa-miR-6839-5p,
hsa-miR-6842-5p, hsa-miR-6845-3p, hsa-miR-6845-5p, hsa-miR-6846-5p, hsa-miR-6847-3p, hsa-miR-6847-5p, hsa-miR-6848-5p, hsa-miR-6849-3p, hsa-miR-6851-5p, hsa-miR-6853-3p, hsa-miR-6853-5p, hsa-miR-6857-5p, hsa-miR-6867-5p, hsa-miR-6870-5p, hsa-miR-6873-3p, hsa-miR-6873-5p, hsa-miR-6875-3p, hsa-miR-6877-5p, hsa-miR-6878-3p, hsa-miR-6878-5p, hsa-miR-6880-5p, hsa-miR-6881-5p, hsa-miR-6883-5p, hsa-miR-6884-3p, hsa-miR-6884-5p,
hsa-miR-6885-3p, hsa-miR-6887-5p, hsa-miR-6888-3p, hsa-miR-6888-5p, hsa-miR-6889-5p, hsa-miR-6890-3p, hsa-miR-6891-5p, hsa-miR-6892-3p, hsa-miR-6893-3p, hsa-miR-6895-3p, hsa-miR-7-1-3p, hsa-miR-7-2-3p, hsa-miR-7-5p, hsa-miR-7106-5p, hsa-miR-7110-3p, hsa-miR-7110-5p, hsa-miR-7111-5p, hsa-miR-7113-3p, hsa-miR-7113-5p, hsa-miR-7150, hsa-miR-7151-3p, hsa-miR-7152-5p, hsa-miR-7153-5p, hsa-miR-7155-3p, hsa-miR-7156-5p,
hsa-miR-7157-5p, hsa-miR-7162-3p, hsa-miR-744-5p, hsa-miR-764, hsa-miR-767-5p, hsa-miR-7704, hsa-miR-7847-3p, hsa-miR-7851-3p, hsa-miR-7975, hsa-miR-7977, hsa-miR-8053, hsa-miR-8059, hsa-miR-8061, hsa-miR-8071, hsa-miR-8082, hsa-miR-8084, hsa-miR-8485, hsa-miR-873-5p, hsa-miR-875-5p, hsa-miR-876-3p, hsa-miR-877-3p, hsa-miR-877-5p, hsa-miR-885-5p, hsa-miR-891b, hsa-miR-892c-5p,
hsa-miR-9-5p, hsa-miR-920, hsa-miR-92a-2-5p, hsa-miR-92a-3p, hsa-miR-92b-3p, hsa-miR-93-5p, hsa-miR-937-5p, hsa-miR-939-5p, hsa-miR-942-5p, hsa-miR-98-5p
